# TESMILIFENE

Organism: Homo sapiens
Source: Harmonizome dataset DGIdb Drug Targets 2026
Set type: drug
Association: protein-drug associations by data aggregation and curation
Measurement: association by data aggregation

Genes (7):
CYP3A7, CYP3A5, ABCB1, CYP2C9, CYP2C19, GMNN, CYP3A4

Link: https://dgidb.org/results?searchType=drug&searchTerms=TESMILIFENE
